# cholate 7-alpha-dehydrogenase (NAD+) activity

Organism: Macaca mulatta
Source: Gene Ontology annotations
Aspect: molecular function
Evidence codes: IEA electronic annotation

Catalysis of the reaction: cholate + NAD+ = -3alpha,12-alpha-dihydroxy-7-oxo--5beta-cholanate + H+ + NADH.

Genes annotated directly (1):
- HSD17B10 (hydroxysteroid 17-beta dehydrogenase 10): enables, IEA

Identifier: GO:0008709
Parent terms: is a steroid dehydrogenase activity, acting on the CH-OH group of donors, NAD or NADP as acceptor
